Organism: Saccharomyces cerevisiae
Source: TFLink, small- and large-scale evidence

Targets (94):
- ADH4 (alcohol dehydrogenase ADH4)
- APT2 (adenine phosphoribosyltransferase APT2)
- ARO3 (3-deoxy-7-phosphoheptulonate synthase ARO3)
- ASN2 (asparagine synthase (glutamine-hydrolyzing) 2)
- ATP19 (F1F0 ATP synthase subunit k)
- ATX1 (copper metallochaperone ATX1)
- AVT7 (Avt7p)
- BDS1 (sulfuric ester hydrolase)
- BPL1 (biotin--)
- CBT1 (Cbt1p)
- CDC31 (centrin)
- CLN3 (cyclin CLN3)
- COX17 (copper metallochaperone COX17)
- COX7 (cytochrome c oxidase subunit VII)
- CPR1 (peptidylprolyl isomerase CPR1)
- CTT1 (catalase T)
- DAD1 (Dad1p)
- FRE2 (ferric/cupric-chelate reductase)
- GCV2 (glycine decarboxylase subunit P)
- HIT1 (Hit1p)
- HNT1 (adenosine 5'-monophosphoramidase)
- HSP12 (lipid-binding protein HSP12)
- HSP150 (heat shock protein HSP150)
- IMP4 (snoRNA-binding rRNA-processing protein IMP4)
- IOC3 (Ioc3p)
- IRC23 (Irc23p)
- IRS4 (Irs4p)
- ISU2 (putative iron-binding protein ISU2)
- KRS1 (lysine--tRNA ligase KRS1)
- MF(ALPHA)1 (Mf(Alpha)1p)
- MMP1 (S-methylmethionine permease MMP1)
- MMS2 (E2 ubiquitin-conjugating protein MMS2)
- MRP10 (mitochondrial 37S ribosomal protein mS37 MRP10)
- MVB12 (ubiquitin-binding ESCRT-I subunit protein MVB12)
- NAB3 (Nab3p)
- NCP1 (NADPH--hemoprotein reductase)
- NOP10 (snoRNP complex protein NOP10)
- NUP157 (Nup157p)
- OPT2 (Opt2p)
- PAI3 (Pai3p)
- PAU21 (seripauperin PAU21)
- PHO11 (acid phosphatase PHO11)
- PHO12 (acid phosphatase PHO12)
- PIR3 (beta-1,3-glucan linked protein)
- PIR5 (beta-1,3-glucan linked protein)
- PUS6 (pseudouridine synthase PUS6)
- RHB1 (putative GTPase RHB1)
- RNH203 (Rnh203p)
- ROD1 (Rod1p)
- RPA14 (DNA-directed RNA polymerase I subunit RPA14)
- RPL24B (60S ribosomal protein eL24 RPL24B)
- RPL29 (60S ribosomal protein eL29 RPL29)
- RPL31A (60S ribosomal protein eL31 RPL31A)
- RPL33B (60S ribosomal protein eL33 RPL33B)
- RPL37B (60S ribosomal protein eL37 RPL37B)
- RPS13 (40S ribosomal protein uS15 RPS13)
- RPS21A (40S ribosomal protein eS21 RPS21A)
- RPS23A (40S ribosomal protein uS12 RPS23A)
- RPS26A (40S ribosomal protein eS26 RPS26A)
- RPS28A (40S ribosomal protein eS28 RPS28A)
- RPS30B (40S ribosomal protein eS30 RPS30B)
- RSM27 (mitochondrial 37S ribosomal protein mS33 RSM27)
- RTT101 (cullin RTT101)
- RUB1 (NEDD8 family protein RUB1)
- SFG1 (Sfg1p)
- SLA2 (Sla2p)
- SMX2 (mRNA splicing protein SMX2)
- SNL1 (Snl1p)
- SOL4 (6-phosphogluconolactonase SOL4)
- SPL2 (Spl2p)
- SSS1 (translocon subunit SSS1)
- SSY1 (Ssy1p)
- STF2 (ATPase-stabilizing factor family protein)
- TAL1 (sedoheptulose-7-phosphate:D-glyceraldehyde-3-phosphate transaldolase TAL1)
- TDH1 (glyceraldehyde-3-phosphate dehydrogenase (phosphorylating) TDH1)
- TDH3 (glyceraldehyde-3-phosphate dehydrogenase (phosphorylating) TDH3)
- TIM8 (protein transporter TIM8)
- TOP3 (DNA topoisomerase 3)
- TRF5 (non-canonical poly(A) polymerase TRF5)
- UBA1 (E1 ubiquitin-activating protein UBA1)
- URM1 (ubiquitin-related modifier URM1)
- VEL1 (Vel1p)
- VPS45 (Vps45p)
- VTC1 (Vtc1p)
- VTC4 (Vtc4p)
- XYL2 (D-xylulose reductase XYL2)
- YCF1 (ATP-binding cassette glutathione S-conjugate transporter YCF1)
- YHP1 (Yhp1p)
- YPD1 (Ypd1p)
- YPK9 (putative acid anhydride hydrolase)
- YRO2 (Yro2p)
- ZEO1 (Zeo1p)
- ZPS1 (Zps1p)
- ZTA1 (NADPH:quinone reductase)

Transcription factor: SPT2 (Spt2p)
